resistance to chemicals: decreased (arsenate(2-))
Candida albicans SC5314, Candida Genome Database phenotype annotations

Parent terms: is a resistance to chemicals: decreased

Genes whose perturbation gives this phenotype (5):
- CAALFM_C207040WA (uncharacterized protein): null, homozygous diploid, systematic mutation set PMID:25717325
- ADA2 (chromatin-binding transcription regulator): null, homozygous diploid, systematic mutation set PMID:25717325
- WOR3 (Wor3p): null, homozygous diploid, systematic mutation set PMID:25717325
- CAP1 (DNA-binding transcription factor): null, homozygous diploid, systematic mutation set PMID:25717325
- PHO4 (phosphate-sensing transcription factor): null, homozygous diploid, systematic mutation set PMID:25717325
